O-phosphoseryl-tRNA(Sec) selenium transferase activity
Bos taurus, Gene Ontology annotations

Catalysis of the reaction: O-phospho-L-seryl-tRNA(Sec) + selenophosphate + H2O = L-selenocysteinyl-tRNA(Sec) + 2 phosphate.

Identifier: GO:0098621
Synonyms: O-phospho-L-seryl-tRNA(Sec):L-selenocysteinyl-tRNA synthase; O-phosphoseryl-tRNA:selenocysteinyl-tRNA synthase; phosphoseryl-selenocysteinyl-tRNA selenium transferase activity; SepSecS
Parent terms: is a selenotransferase activity; is a catalytic activity, acting on a tRNA
Aspect: molecular function
Evidence codes: IEA electronic annotation

Genes annotated directly (1):
- SEPSECS (Sep (O-phosphoserine) tRNA:Sec (selenocysteine) tRNA synthase): enables, IEA
